Organism: Candida tropicalis MYA-3404
Source: Gene Ontology annotations
Aspect: biological process
Evidence codes: IEA electronic annotation

Genes annotated directly (3):
- CDC23 (anaphase promoting complex subunit): acts upstream of or within, IEA
- CTRG_00743 (uncharacterized protein): acts upstream of or within, IEA
- CTRG_02816 (uncharacterized protein): acts upstream of or within, IEA

Further genes annotated to more specific terms (6):
- BUB2 (Bub2p)
- CTRG_03964 (uncharacterized protein)
- MAD2 (spindle checkpoint protein)
- MMS21 (SUMO ligase)
- MPS1 (serine/threonine/tyrosine protein kinase)
- SGO1 (Sgo1p)

GO term: regulation of mitotic metaphase/anaphase transition
Any process that modulates the frequency, rate or extent of the cell cycle process in which a cell progresses from metaphase to anaphase during mitosis, triggered by the activation of the anaphase promoting complex by Cdc20/Sleepy homolog which results in the degradation of Securin.
Identifier: GO:0030071
Parent terms: is a regulation of mitotic cell cycle phase transition; is a regulation of metaphase/anaphase transition of cell cycle
Regulates: regulates metaphase/anaphase transition of mitotic cell cycle
Child terms with annotated genes: negative regulation of mitotic metaphase/anaphase transition (5); positive regulation of mitotic metaphase/anaphase transition (1)
